decreased incidence of tumors by UV induction
Mus musculus, Mouse Genome Informatics, Mammalian Phenotype annotations of single-gene genotypes

lower than normal frequency of tumor incidence induced by exposure to ultraviolet light

Identifier: MP:0004504
Synonyms: decreased incidence of tumours by UV induction; decreased incidence of UV-induced tumors; decreased incidence of UV-induced tumours; reduced incidence of tumors by UV induction; reduced incidence of tumours by UV induction; reduced incidence of UV-induced tumors
Parent terms: is a decreased incidence of induced tumors; is a abnormal response to radiation

Genes whose perturbation gives this phenotype (1):
- Il10 (interleukin 10): Il10<tm1Cgn>/Il10<tm1Cgn> PMID:17579057
